positive regulation of lipoprotein lipase activity
Homo sapiens, Harmonizome dataset GO Biological Process Annotations 2025

Any process that activates or increases the activity of the enzyme lipoprotein lipase. (Gene Ontology, GO_0051006)

Link: http://amigo.geneontology.org/amigo/term/GO:0051006
Set type: biological process
Association: gene-biological process associations from curated gene annotations
Measurement: association by literature curation

Genes (7):
- APOA4 (apolipoprotein A4)
- APOA5 (apolipoprotein A5)
- APOC2 (apolipoprotein C2)
- APOH (apolipoprotein H)
- GPIHBP1 (glycosylphosphatidylinositol anchored high density lipoprotein binding protein 1)
- NR1H2 (nuclear receptor subfamily 1 group H member 2)
- NR1H3 (nuclear receptor subfamily 1 group H member 3)
